Organism: Homo sapiens
Source: Gene Ontology annotations
Aspect: cellular component
Evidence codes: IEA electronic annotation

Genes annotated directly (3):
- CUZD1 (CUB and zona pellucida like domains 1): located in, IEA
- DNASE1 (deoxyribonuclease 1): located in, IEA
- RAB3D (RAB3D, member RAS oncogene family): located in, IEA

Further genes annotated to more specific terms (17):
PNLIPRP2, VAMP2, RAB27B, ANXA4, TMED10, SLC30A2, SCAMP1, STX3, TMED2, SLC9A4, ZG16, DMBT1, GP2, VAMP8, STXBP2, SYCN, CLCA1

GO term: zymogen granule
A membrane-bounded, cytoplasmic secretory granule found in enzyme-secreting cells and visible by light microscopy. Contain zymogen, an inactive enzyme precursor, often of a digestive enzyme.
Identifier: GO:0042588
Parent terms: is a secretory granule
Child terms with annotated genes: zymogen granule membrane (18)
